Organism: Rattus norvegicus
Source: miEAA, GO Annotations indirect mature

microRNAs (1):
rno-miR-30a-5p

microRNA set: phospholipid transfer activity (GO:0120014)
